Npr3
Mus musculus, miEAA, miRTarBase mature

microRNAs (22):
- mmu-miR-466k
- mmu-miR-466d-5p
- mmu-miR-466n-5p
- mmu-miR-599
- mmu-miR-340-5p
- mmu-miR-466h-5p
- mmu-miR-466m-5p
- mmu-miR-467f
- mmu-miR-495-3p
- mmu-miR-374b-5p
- mmu-miR-466i-5p
- mmu-miR-669m-5p
- mmu-miR-539-3p
- mmu-miR-669m-3p
- mmu-miR-466j
- mmu-miR-369-3p
- mmu-miR-1192
- mmu-miR-466l-5p
- mmu-miR-669n
- mmu-miR-381-3p
- mmu-miR-592-5p
- mmu-miR-3065-5p
